Phenotype: decreased subtelomeric chromatin knob formation
Species: Schizosaccharomyces pombe
Database: PomBase single-locus phenotype annotations
Description: A cellular process phenotype observed in the vegetative growth phase of the life cycle in which the formation of chromatin knobs in subtelomeric regions is decreased. Chromatin knobs are highly condensed chromatin bodies formed from subtelomeric heterochromatin (observed on chromosomes 1 and 2).
Identifier: FYPO:0005528
Synonyms: decreased subtelomeric chromatin knob assembly; reduced subtelomeric chromatin knob formation
Parent terms: is a abnormal heterochromatin organization during vegetative growth

Genes whose perturbation gives this phenotype (6):
- set2 (histone lysine H3-K36 methyltransferase Set2): set2delta (deletion, microscopy) PMID:26205977; set2delta (deletion, microscopy) PMID:40520116
- mug165 (protein mug165): mug165delta (deletion, microscopy) PMID:40520116
- pob3 (histone H2A-H2B chaperone, FACT complex subunit Pob3): pob3delta (deletion, microscopy) PMID:31837996
- hht2 (histone H3 h3.2): hht2-K36R (amino_acid_mutation, Not assayed or wild type, microscopy) PMID:31837996
- png3 (protein Png3): png3delta (deletion, microscopy) PMID:40520116
- nts1 (protein Nts1): nts1delta (deletion, microscopy) PMID:40520116
